Organism: Aspergillus nidulans FGSC A4
Source: Gene Ontology annotations
Aspect: biological process
Evidence codes: IBA biological aspect of ancestor; IEA electronic annotation

Genes annotated directly (2):
- ANIA_03577 (HpcH/HpaI aldolase/citrate lyase family protein): involved in, IBA
- ANIA_10675 (carbon-nitrogen hydrolase family protein): involved in, IBA

Genes annotated directly: involved in, IEA (5):
ANIA_02777, ANIA_02930, ANIA_05782, ANIA_09031, ANIA_10612

GO term: oxaloacetate metabolic process
The chemical reactions and pathways involving oxaloacetate, the anion of oxobutanedioic acid, an important intermediate in metabolism, especially as a component of the TCA cycle.
Identifier: GO:0006107
Synonyms: oxaloacetate metabolism
Parent terms: is a dicarboxylic acid metabolic process
